Corneal Dystrophy, Fuchs' Endothelial, 1
Rattus norvegicus, Rat Genome Database disease ontology annotations

Identifier: DOID:9000137
Synonyms: Corneal Dystrophy, Fuchs Endothelial 1; Corneal Dystrophy, Fuchs Endothelial, Early-Onset; Dystrophia epithelialis corneae; FECD1; Fuchs' dystrophy
Parent terms: is a Fuchs' endothelial dystrophy
Evidence codes: ISO sequence orthology

Genes annotated directly (1):
- Col8a2 (collagen type VIII alpha 2 chain): ISO from CTD; ISO from OMIM; ISO from ClinVar PMID:25741868
